Relations of Homo sapiens MYO9A in curated interaction databases, through Pathway Commons

MYO9A interacts with ABTB2 (BioGRID) [PMID 33961781]; ACRBP (BioGRID) [PMID 33961781]; AK9 (IntAct/BioGRID) [PMID 28514442, 33961781]; APEX1 (BioGRID) [PMID 28986522]; ATP5PD (IntAct/BioGRID) [PMID 32203420]; BPNT1 (IntAct/BioGRID) [PMID 28514442, 33961781]; BRD7 (BioGRID) [PMID 30940648]; CAPN2 (BioGRID) [PMID 33961781]; CCNF (BioGRID) [PMID 36114006]; CDC16 (IntAct/BioGRID) [PMID 28514442, 33961781]; CDC42 (IntAct/BioGRID/HPRD) [PMID 16169070, 20936779, 21311754, 31871319]; CEP152 (BioGRID) [PMID 24613305]; CFH (BioGRID) [PMID 34943047]; CHMP4C (BioGRID) [PMID 31586073]; CKB (BioGRID) [PMID 32203420]; COP1 (BioGRID) [PMID 37689310]; CREB3 (BioGRID) [PMID 33961781]; CRYL1 (IntAct/BioGRID) [PMID 28514442, 33961781]; DKK3 (BioGRID) [PMID 33961781]; DNAI7 (IntAct/BioGRID) [PMID 28514442]; DQX1 (IntAct/BioGRID) [PMID 28514442, 33961781]; EGFR (BioGRID) [PMID 26320552, 28065597]; ERBB2 (IntAct/BioGRID) [PMID 31980649]; FUBP3 (BioGRID) [PMID 32203420]; GATD1 (BioGRID) [PMID 33961781].
MYO9A interacts with GSDMC (BioGRID) [PMID 33961781]; GSK3A (BioGRID) [PMID 36779422]; GSK3B (BioGRID) [PMID 36779422]; HNRNPL (BioGRID) [PMID 28611215]; HSD17B10 (BioGRID) [PMID 32203420]; HSPE1 (BioGRID) [PMID 32203420]; IMPDH2 (IntAct/BioGRID) [PMID 32203420]; JADE2 (IntAct/BioGRID) [PMID 26186194, 28514442, 33961781]; KCNA2 (BioGRID) [PMID 33961781]; KRT2 (BioGRID) [PMID 33961781]; KRT38 (BioGRID) [PMID 33961781]; KRT40 (BioGRID) [PMID 33961781]; KTN1 (IntAct/BioGRID) [PMID 30021884]; LDLRAD1 (BioGRID) [PMID 33961781]; LURAP1 (BioGRID) [PMID 33961781]; LZTS2 (IntAct/BioGRID) [PMID 28514442, 33961781]; MAGEA9 (BioGRID) [PMID 33961781]; MAGEA9B (BioGRID) [PMID 33961781]; MAPK6 (IntAct) [PMID 29426014]; MCM2 (BioGRID) [PMID 25963833]; MOV10 (BioGRID) [PMID 22658674]; MRFAP1L1 (BioGRID) [PMID 33961781]; MRPS17 (BioGRID) [PMID 32203420]; MTNR1A (IntAct/BioGRID) [PMID 26514267]; MYC (IntAct/BioGRID) [PMID 17314511, 29467282].
MYO9A interacts with MYL6B (BioGRID) [PMID 32203420]; MYZAP (IntAct/BioGRID/HPRD) [PMID 16169070]; NCAPH2 (IntAct/BioGRID) [PMID 28514442, 33961781]; NEK10 (BioGRID) [PMID 33961781]; NEUROG3 (BioGRID) [PMID 33961781]; NFKBIB (IntAct) [PMID 14743216]; NHP2 (BioGRID) [PMID 32203420]; NUP98 (IntAct/BioGRID) [PMID 32203420]; NXF1 (BioGRID) [PMID 22658674]; P4HA2 (IntAct/BioGRID) [PMID 28514442]; PCM1 (IntAct/BioGRID) [PMID 26638075]; PFN1 (BioGRID) [PMID 34079125]; PLEC (BioGRID) [PMID 32203420]; PLEKHA4 (BioGRID) [PMID 31091453]; PNMA2 (BioGRID) [PMID 33961781]; POLR2M (IntAct/BioGRID/HPRD) [PMID 16169070]; PPP2R2B (IntAct/BioGRID) [PMID 19156129, 28330616, 33961781]; PPP4R1L (BioGRID) [PMID 33961781]; RAF1 (IntAct/BioGRID) [PMID 32707033]; RASGEF1A (BioGRID) [PMID 33961781]; RET (BioGRID) [PMID 26638075]; RHOA (BioGRID) [PMID 31871319, 32203420]; RHOB (BioGRID) [PMID 31871319, 34079125]; RHOV (BioGRID) [PMID 31871319]; RTRAF (BioGRID) [PMID 32203420].
MYO9A interacts with SAMD3 (BioGRID) [PMID 33961781]; SF3B3 (BioGRID) [PMID 33961781]; SFN (IntAct/BioGRID) [PMID 36931259]; SHMT2 (BioGRID) [PMID 32203420]; SKAP1 (IntAct/BioGRID) [PMID 26186194, 28514442, 33961781]; SLC31A1 (BioGRID) [PMID 33961781]; SNRPE (BioGRID) [PMID 32203420]; SOX2 (BioGRID) [PMID 34732716]; TBC1D15 (BioGRID) [PMID 33961781]; TMOD4 (IntAct/BioGRID) [PMID 28514442, 33961781]; TP53 (IntAct/BioGRID) [PMID 32203420]; TRIM52 (BioGRID) [PMID 33961781]; TTYH1 (BioGRID) [PMID 33961781]; UBXN6 (BioGRID) [PMID 33961781]; UNC45A (IntAct/BioGRID) [PMID 32203420, 33961781]; VIRMA (BioGRID) [PMID 29507755]; YWHAB (IntAct/BioGRID) [PMID 36931259]; YWHAE (IntAct/BioGRID) [PMID 36931259]; YWHAG (IntAct/BioGRID) [PMID 36931259]; YWHAH (IntAct/BioGRID) [PMID 36931259]; YWHAQ (IntAct/BioGRID) [PMID 36931259]; YWHAZ (IntAct/BioGRID) [PMID 36931259]; ZNRD2 (BioGRID) [PMID 33961781].